Organism: Homo sapiens
Source: GenCC gene-disease validity submissions

Genes (1):
- SLC4A11 (solute carrier family 4 member 11): strong (autosomal recessive, Labcorp Genetics (formerly Invitae)) PMID:16825429 PMID:17262014; supportive (autosomal recessive, Orphanet) PMID:16767101 PMID:24351571; strong (autosomal recessive, PanelApp Australia); strong (autosomal recessive, G2P) PMID:16767101 PMID:17220209

Disease: congenital hereditary endothelial dystrophy of cornea
Identifier: MONDO:0009019
